Organism: Homo sapiens
Source: miEAA, GO Annotations indirect mature

microRNAs (11):
hsa-miR-20a-5p, hsa-miR-29c-3p, hsa-miR-122-5p, hsa-miR-20b-5p, hsa-miR-219a-2-3p, hsa-miR-93-5p, hsa-miR-106b-5p, hsa-miR-181a-5p, hsa-miR-519d-3p, hsa-miR-17-5p, hsa-miR-374a-5p

microRNA set: regulation of anoikis (GO:2000209)
